Organism: Homo sapiens
Source: DisGeNET, all sources
Class: Finding

Score 0.1 to 0.3 (21):
- DNM2 (dynamin 2)
- EGR2 (early growth response 2)
- MPZ (myelin protein zero)
- MT-ATP6 (mitochondrially encoded ATP synthase 6)
- MT-ND1 (mitochondrially encoded NADH dehydrogenase 1)
- MT-ND2 (mitochondrially encoded NADH dehydrogenase 2)
- MT-ND3 (mitochondrially encoded NADH dehydrogenase 3)
- MT-ND4 (mitochondrially encoded NADH dehydrogenase 4)
- MT-ND5 (mitochondrially encoded NADH dehydrogenase 5)
- MT-ND6 (mitochondrially encoded NADH dehydrogenase 6)
- MT-TK (mitochondrially encoded tRNA lysine)
- MT-TL1 (mitochondrially encoded tRNA leucine 1 (UUA/G))
- MT-TV (mitochondrially encoded tRNA valine)
- MT-TW (mitochondrially encoded tRNA tryptophan)
- NEFL (neurofilament light chain)
- PMP22 (peripheral myelin protein 22)
- PRPS1 (phosphoribosyl pyrophosphate synthetase 1)
- LITAF (lipopolysaccharide induced TNF factor)
- NDRG1 (N-myc downstream regulated 1)
- PRX (periaxin)
- SBF2 (SET binding factor 2)

Disease: Segmental peripheral demyelination/remyelination
UMLS: C1843077
